Set: Mouse Motor Cortex-cross-species cluster-Sncg+ GABAergic Neuron 2
Species: Mus musculus
Database: Enrichr library Azimuth 2023
Set type: marker genes of a cell type
Resource: https://azimuth.hubmapconsortium.org/

Genes (9):
9530059O14Rik, Col25a1, Eps8, Malat1, Npas1, Rgs16, Scml4, Sncg, Tac2
